Organism: Candida dubliniensis CD36
Source: Gene Ontology annotations
Aspect: biological process
Evidence codes: IEA electronic annotation

Genes annotated directly (3):
- KOG1 (ubiquitin-binding TORC1 subunit): acts upstream of or within, IEA
- TCO89 (Tco89p): acts upstream of or within, IEA
- TSC11 (TORC2 complex subunit): acts upstream of or within, IEA

Further genes annotated to more specific terms (5):
CD36_05940, CD36_11630, CD36_31570, SCH9, TOR1

GO term: TOR signaling
The series of molecular signals mediated by TOR (Target of rapamycin) proteins, members of the phosphoinositide (PI) 3-kinase related kinase (PIKK) family that act as serine/threonine kinases in response to nutrient availability or growth factors.
Identifier: GO:0031929
Synonyms: target of rapamycin signaling pathway; target of rapamycin signalling pathway; TOR signal transduction; TOR signaling pathway; TOR signalling pathway
Parent terms: is a intracellular signal transduction
Child terms with annotated genes: TORC1 signaling (4); TORC2 signaling (2)
